Organism: Xenopus laevis
Source: Alliance of Genome Resources disease annotations
Evidence codes: IEA electronic annotation

Associated genes (4):
- mstn.2.L (myostatin, gene 2 L homeolog): implicated via orthology, IEA based on MSTN (Hsa)
- mstn.S (myostatin, gene 1 S homeolog): implicated via orthology, IEA based on MSTN (Hsa)
- mstn.L (myostatin, gene 1 L homeolog): implicated via orthology, IEA based on MSTN (Hsa)
- mstn.2.S (myostatin, gene 2 S homeolog): implicated via orthology, IEA based on MSTN (Hsa)

Disease: myostatin-related muscle hypertrophy
A muscle tissue disease characterized by increased muscle bulk and strength that has material basis in homozygous mutation in the MSTN gene on chromosome 2q32.2.
Identifier: DOID:0111072
Synonyms: MSLHP; MSTN-RELATED CONDITION; muscle hypertrophy syndrome
Parent terms: is a muscle tissue disease; is a Hypertrophy
